# GOMF_MHC_CLASS_II_RECEPTOR_ACTIVITY

Organism: Mus musculus
Source: MSigDB 2026.2.Mm, GO molecular function

MHC class II receptor activity

Members (6):
Cd3g, Trbc2, Cd247, Cd3e, Cd3d, Trbc1

Exact source: GO:0032395
